Set: PMC2175514__F5
Species: Homo sapiens
Database: Harmonizome dataset PFOCR Pathway Figure Associations 2024
Description: Transcription regulatory network indicates utilization of various transcription factors following activation of TLR7 (Pathway Figure Optical Character Recognition, )
Study: PMC2175514
Link: https://pfocr.wikipathways.org/figures/PMC2175514__F5.html
Set type: pathway
Association: protein-pathway associations extracted from figures in published literature
Measurement: association by literature curation

Genes (14):
CCL5, CCR7, CD44, IRAK1, IRAK2, IRAK4, IRF7, ISG15, MT-CO2, SOD2, STAT4, TLR7, TRAF1, TYK2
